N,N-DIMETHYLFORMAMIDE
Homo sapiens, DSigDB

Evidence: PubChem bioassay activity

Targets (1):
- RXRA (retinoid X receptor alpha): Potency 14.1254 uM
